GOBP_REGULATION_OF_MAST_CELL_DEGRANULATION
Mus musculus, MSigDB 2026.2.Mm, GO biological process

regulation of mast cell degranulation

Exact source: GO:0043304

Members (36):
Adora3, Gata1, Il13, Sphk2, Hmox1, Gab2, Il4ra, Rac2, Crhr1, Il4, Adora2b, Stxbp2, Cd300a, D6Wsu163e, Pla2g3, Snx4, Fgr, Gata2, Fcer1g, Pdpk1, Ighe, Lyn, Fcer1a, Stxbp1, Foxf1,
Vamp8, Ighm, Il13ra2, Pld2, Tac1, Unc13d, Fes, Ms4a2, Cd84, Rabgef1, Syk
